ZNF639 (zinc finger protein 639)
Homo sapiens, TransmiR v3, ChIP-seq

Level 1: binding at a predicted promoter (138):
hsa-let-7a-1, hsa-let-7d, hsa-let-7f-1, hsa-mir-10392, hsa-mir-10394, hsa-mir-10395, hsa-mir-10396a, hsa-mir-10398, hsa-mir-10399, hsa-mir-106b, hsa-mir-1184-1, hsa-mir-1199, hsa-mir-12119, hsa-mir-12121, hsa-mir-12128, hsa-mir-12133, hsa-mir-12136, hsa-mir-1226, hsa-mir-1255b-2, hsa-mir-1281, hsa-mir-1302-10, hsa-mir-1302-3, hsa-mir-1303, hsa-mir-1343, hsa-mir-144,
hsa-mir-1470, hsa-mir-153-2, hsa-mir-1538, hsa-mir-15a, hsa-mir-16-1, hsa-mir-1843, hsa-mir-190a, hsa-mir-23b, hsa-mir-24-1, hsa-mir-2467, hsa-mir-25, hsa-mir-26a-2, hsa-mir-26b, hsa-mir-27b, hsa-mir-3064, hsa-mir-30b, hsa-mir-30d, hsa-mir-3178, hsa-mir-3180-2, hsa-mir-3188, hsa-mir-3202-1, hsa-mir-33b, hsa-mir-3613, hsa-mir-3648-2, hsa-mir-3661,
hsa-mir-3678, hsa-mir-3679, hsa-mir-374a, hsa-mir-374b, hsa-mir-3940, hsa-mir-3978, hsa-mir-421, hsa-mir-4435-1, hsa-mir-4440, hsa-mir-4441, hsa-mir-4444-1, hsa-mir-4484, hsa-mir-4488, hsa-mir-4503, hsa-mir-4517, hsa-mir-451a, hsa-mir-4638, hsa-mir-4660, hsa-mir-4665, hsa-mir-4667, hsa-mir-4674, hsa-mir-4677, hsa-mir-4712, hsa-mir-4728, hsa-mir-4732,
hsa-mir-4733, hsa-mir-4734, hsa-mir-4741, hsa-mir-4746, hsa-mir-4747, hsa-mir-4751, hsa-mir-4754, hsa-mir-4757, hsa-mir-4758, hsa-mir-4767, hsa-mir-4773-2, hsa-mir-4784, hsa-mir-4793, hsa-mir-4795, hsa-mir-5004, hsa-mir-5047, hsa-mir-5194, hsa-mir-545, hsa-mir-550a-2, hsa-mir-550a-3, hsa-mir-5584, hsa-mir-564, hsa-mir-5690, hsa-mir-5693, hsa-mir-5696,
hsa-mir-570, hsa-mir-595, hsa-mir-6081, hsa-mir-6129, hsa-mir-6131, hsa-mir-615, hsa-mir-639, hsa-mir-640, hsa-mir-649, hsa-mir-6501, hsa-mir-6505, hsa-mir-6511a-2, hsa-mir-6516, hsa-mir-652, hsa-mir-658, hsa-mir-661, hsa-mir-6721, hsa-mir-6757, hsa-mir-6764, hsa-mir-6770-2, hsa-mir-6777, hsa-mir-6782, hsa-mir-6787, hsa-mir-6796, hsa-mir-6797,
hsa-mir-6825, hsa-mir-6833, hsa-mir-6859-1, hsa-mir-6859-2, hsa-mir-7-3, hsa-mir-7107, hsa-mir-7112, hsa-mir-718, hsa-mir-7976, hsa-mir-8072, hsa-mir-8089, hsa-mir-922, hsa-mir-93

Level 2: binding at a promoter supported by high-throughput data (262):
hsa-mir-4723, hsa-mir-4292, hsa-mir-95, hsa-mir-3610, hsa-mir-6894, hsa-mir-769, hsa-mir-500a, hsa-mir-1306, hsa-mir-3176, hsa-mir-92a-1, hsa-mir-1248, hsa-mir-5090, hsa-mir-4738, hsa-mir-4523, hsa-mir-586, hsa-mir-1256, hsa-mir-613, hsa-mir-4779, hsa-mir-4534, hsa-mir-1914, hsa-mir-320a, hsa-mir-6743, hsa-mir-6132, hsa-mir-6751, hsa-mir-6719,
hsa-mir-664a, hsa-mir-6789, hsa-mir-634, hsa-mir-4434, hsa-mir-4730, hsa-mir-3127, hsa-mir-3912, hsa-mir-4258, hsa-mir-3615, hsa-mir-6882, hsa-mir-6758, hsa-mir-6508, hsa-mir-4721, hsa-mir-641, hsa-mir-320b-2, hsa-mir-500b, hsa-mir-548o-2, hsa-mir-579, hsa-mir-4753, hsa-mir-943, hsa-mir-4726, hsa-mir-941-2, hsa-mir-3960, hsa-mir-5706, hsa-mir-6895,
hsa-mir-6741, hsa-mir-4485, hsa-mir-6504, hsa-mir-6808, hsa-mir-1909, hsa-mir-1236, hsa-mir-3160-1, hsa-mir-3140, hsa-mir-6793, hsa-mir-3177, hsa-mir-6768, hsa-mir-6832, hsa-mir-6865, hsa-mir-21, hsa-mir-501, hsa-mir-4688, hsa-mir-6869, hsa-mir-6885, hsa-mir-6834, hsa-mir-4435-2, hsa-mir-5697, hsa-mir-378j, hsa-mir-3677, hsa-mir-5585, hsa-mir-6739,
hsa-mir-4714, hsa-mir-5094, hsa-mir-3618, hsa-mir-6506, hsa-mir-4657, hsa-mir-6850, hsa-mir-1233-2, hsa-mir-2861, hsa-mir-194-1, hsa-mir-4458, hsa-mir-340, hsa-mir-4646, hsa-mir-6823, hsa-mir-6759, hsa-mir-548aw, hsa-mir-1244-1, hsa-mir-1233-1, hsa-mir-3179-4, hsa-mir-940, hsa-mir-941-1, hsa-mir-941-3, hsa-mir-6820, hsa-mir-8077, hsa-mir-4453, hsa-mir-2278,
hsa-mir-1277, hsa-mir-7110, hsa-mir-301b, hsa-mir-3164, hsa-mir-215, hsa-mir-7113, hsa-mir-6512, hsa-mir-32, hsa-mir-6868, hsa-mir-6084, hsa-mir-1294, hsa-mir-6826, hsa-mir-647, hsa-mir-4745, hsa-mir-1180, hsa-mir-3657, hsa-mir-4690, hsa-mir-6873, hsa-mir-6803, hsa-mir-638, hsa-mir-5091, hsa-mir-548d-1, hsa-mir-6755, hsa-mir-4727, hsa-mir-558,
hsa-mir-19b-1, hsa-mir-4761, hsa-mir-8075, hsa-mir-941-4, hsa-mir-3656, hsa-mir-6864, hsa-mir-188, hsa-mir-6847, hsa-mir-624, hsa-mir-6874, hsa-mir-4771-2, hsa-mir-548u, hsa-mir-4647, hsa-mir-6752, hsa-mir-6780b, hsa-mir-4467, hsa-mir-4691, hsa-mir-1273c, hsa-mir-553, hsa-mir-1254-1, hsa-mir-941-5, hsa-mir-4680, hsa-mir-502, hsa-mir-6079, hsa-mir-18a,
hsa-mir-607, hsa-mir-5009, hsa-mir-30c-1, hsa-mir-6831, hsa-mir-4673, hsa-mir-6840, hsa-mir-3620, hsa-mir-103a-1, hsa-mir-664b, hsa-mir-5001, hsa-mir-6866, hsa-mir-636, hsa-mir-130b, hsa-mir-555, hsa-mir-6786, hsa-mir-5587, hsa-mir-6804, hsa-mir-1228, hsa-mir-6790, hsa-mir-17, hsa-mir-6806, hsa-mir-3942, hsa-mir-362, hsa-mir-6859-3, hsa-mir-3121,
hsa-mir-762, hsa-mir-3162, hsa-mir-1227, hsa-mir-3153, hsa-mir-1289-1, hsa-mir-151a, hsa-mir-3936, hsa-mir-6821, hsa-mir-6852, hsa-mir-7161, hsa-mir-6514, hsa-mir-6846, hsa-mir-593, hsa-mir-620, hsa-mir-6780a, hsa-mir-15b, hsa-mir-550a-1, hsa-mir-6801, hsa-mir-7111, hsa-mir-8055, hsa-mir-3138, hsa-mir-626, hsa-mir-324, hsa-mir-660, hsa-mir-3605,
hsa-mir-3179-1, hsa-mir-6853, hsa-mir-6727, hsa-mir-3136, hsa-mir-7854, hsa-mir-6070, hsa-mir-1825, hsa-mir-4653, hsa-mir-3198-2, hsa-mir-4750, hsa-mir-4659a, hsa-mir-2909, hsa-mir-765, hsa-mir-454, hsa-mir-6800, hsa-mir-5695, hsa-mir-3122, hsa-mir-6855, hsa-mir-4669, hsa-mir-484, hsa-mir-301a, hsa-mir-6848, hsa-mir-937, hsa-mir-4644, hsa-mir-4642,
hsa-mir-1253, hsa-mir-4748, hsa-mir-16-2, hsa-mir-30e, hsa-mir-6726, hsa-mir-4519, hsa-mir-19a, hsa-mir-4658, hsa-mir-548a-3, hsa-mir-3199-2, hsa-mir-20a, hsa-mir-3680-1, hsa-mir-600, hsa-mir-590, hsa-mir-326, hsa-mir-6807, hsa-mir-7974, hsa-mir-4469, hsa-mir-3115, hsa-mir-499a, hsa-mir-4422, hsa-mir-6856, hsa-mir-6817, hsa-mir-6816, hsa-mir-623,
hsa-mir-877, hsa-mir-3662, hsa-mir-616, hsa-mir-659, hsa-mir-6747, hsa-mir-5581, hsa-mir-532, hsa-mir-1278, hsa-mir-6802, hsa-mir-3128, hsa-mir-1469, hsa-mir-7108
